# vascular skin disease

Organism: Rattus norvegicus
Source: Alliance of Genome Resources disease annotations
Evidence codes: IEA electronic annotation

Skin diseases affecting or involving the cutaneous blood vessels and generally manifested as inflammation, swelling, erythema, or necrosis in the affected area.

Associated genes (1):
- Ager (advanced glycosylation end product-specific receptor): implicated via orthology, IEA based on AGER (Hsa)

Further genes annotated to more specific terms (138):
Proz, Hmgb1l5, Stat4, Hspa1a, F5, Ngfr, RT1-M2, Nlrp12, Adgre5, Bdnf, Nos3, Icam1, Il1b, Flt1, Crh, Fcgr3a, Il6, Vim, RT1-DMa, Stat3, RT1-CE16, Slc11a1, Ccr3, Tlr2, Btnl2,
Timp1, Vwf, H2-m10.6l, Il17a, Tlr4, Tgfb1, Abcb1b, Nod2, Gstm1, Gdnf, Cat, Myof, Cx3cl1, Il18, Hmgb1-ps33, Sod2, Nlrc4, Itgam, RT1-S3, Ctla4, Adrb2, Hs3st6, Il2, Ltc4s, Ccr2,
Mir155, Fas, RT1-Db2, Il21r, RT1-CE2, Mmp3, RT1-CE11, Il4, Cfb, Ace, Selp, Tlr3, Pon1, Ccl2, Ccl12, Angpt1, Pstpip1, Jag1, Hp, Mlx, Hmgb1l2, Plcg2, Hmgb1, Mmp2, Clu,
Tnfrsf1a, Serping1, F2, Sod1, Fcgr2al1, RT1-Bb, Mbl2, Hmox1, Tnf, Ptpn22, RT1-A2, Kng2l1, Fcgr2a, RT1-DMb, Hmgb1-ps8, Ikbkg, Plg, Fgf2, Il23r, Nlrp3, F7, Chi3l1, Cpb2, RT1-CE14, Csf2,
Mmp9, Hspa1l, RT1-Db1, Cyp1a1, Itga2, Irf8, Nat2, Hmgb1-ps34, Adipoq, Xpnpep2, Il10, RT1-B, Fut2, Abcb1a, Nppb, Vdr, Gfra1, Gstm2, Cd40, RT1-A1, Crp, Edn1, Kng1, Serpine1, Cd40lg,
Mfge8, Vegfa, Dll1, F12, Nat3, Ifng, Dhcr7, RT1-CE1, Eln, Ccr5, Nat1, Il1rn, RT1-M10-ps4

Identifier: DOID:9540
Synonyms: vascular skin diseases
Parent terms: is a vascular disease; is a skin disease
Child terms with annotated genes: Behcet's disease (81); temporal arteritis (25); Kawasaki disease (30); urticaria (23); angioedema (12); Takayasu's arteritis (18); pyoderma gangrenosum (3); polyarteritis nodosa (6)
